Compound: promethazine
Species: Homo sapiens
Database: DSigDB
Evidence: PubChem bioassay activity

Targets (5):
- ATXN2 (ataxin 2): Potency 17.7828 uM
- CBX1 (chromobox 1): Potency 39.8107 uM
- DRD1 (dopamine receptor D1): Potency 10.0 uM
- EHMT2 (euchromatic histone lysine methyltransferase 2): Potency 15.003 uM
- HTT (huntingtin): Potency 28.1838 uM
